somite 2
Danio rerio, FishEnrichr library Phenotype GeneRIF Predicted zscore

Set type: genes predicted for the term from their co-expression with genes already linked to it

Genes (103):
- akap12b (A-kinase anchoring protein 12b)
- amotl2a (angiomotin like 2a)
- apela (apelin receptor early endogenous ligand)
- aplnrb (apelin receptor b)
- arf5 (ADP-ribosylation factor 5)
- asb11 (ankyrin repeat and SOCS box containing 11)
- atp2b1a (ATPase plasma membrane Ca2+ transporting 1a)
- aurka (aurora kinase A)
- bmp2b (bone morphogenetic protein 2b)
- bmp4 (bone morphogenetic protein 4)
- bms1 (BMS1 ribosome biogenesis factor)
- brd2a (bromodomain containing 2a)
- ccnd1 (cyclin D1)
- cdc25b (cell division cycle 25B)
- cdc6 (cell division cycle 6 homolog (S. cerevisiae))
- cdk2 (cyclin dependent kinase 2)
- cdkn1bb (cyclin dependent kinase inhibitor 1Bb)
- cdt1 (chromatin licensing and DNA replication factor 1)
- cnot8 (CCR4-NOT transcription complex, subunit 8)
- ctcf (CCCTC-binding factor (zinc finger protein))
- cxcr4a (C-X-C motif chemokine receptor 4a)
- cyp26a1 (cytochrome P450 family 26 subfamily A member 1)
- ddx27 (DEAD-box helicase 27)
- ddx39ab (DExD-box helicase 39Ab)
- dhx16 (DEAH-box helicase 16)
- dkc1 (dyskerin pseudouridine synthase 1)
- dtl (denticleless E3 ubiquitin protein ligase adapter)
- dvl2 (dishevelled segment polarity protein 2)
- efnb2b (ephrin B2b)
- elavl1a (ELAV like RNA binding protein 1a)
- esco2 (establishment of sister chromatid cohesion N-acetyltransferase 2)
- etv4 (ETS variant transcription factor 4)
- etv5b (ETS variant transcription factor 5b)
- eve1 (even-skipped-like1)
- ezh2 (enhancer of zeste 2 polycomb repressive complex 2 subunit)
- fbl (fibrillarin rRNA 2'-O-methyltransferase)
- foxi1 (forkhead box i1)
- fzd7b (frizzled class receptor 7b)
- gar1 (GAR1 ribonucleoprotein)
- gbx1 (gastrulation brain homeobox 1)
- gdf3 (growth differentiation factor 3)
- gpc4 (glypican 4)
- gspt1l (G1 to S phase transition 1, like)
- hcfc1a (host cell factor C1a)
- hdac1 (histone deacetylase 1)
- her1 (hairy-related 1)
- her5 (hairy-related 5)
- her7 (hairy and enhancer of split related-7)
- hes6 (hes family bHLH transcription factor 6)
- id1 (inhibitor of DNA binding 1, HLH protein)
- irx7 (iroquois homeobox 7)
- kri1 (KRI1 homolog)
- leo1 (LEO1 component of Paf1/RNA polymerase II complex)
- lft2 (lefty2)
- mapk14a (mitogen-activated protein kinase 14a)
- med27 (mediator complex subunit 27)
- metap2b (methionyl aminopeptidase 2b)
- mych (myelocytomatosis oncogene homolog)
- ncaph (non-SMC condensin I complex, subunit H)
- nipblb (NIPBL cohesin loading factor b)
- nop10 (NOP10 ribonucleoprotein homolog (yeast))
- pbx4 (pre-B-cell leukemia transcription factor 4)
- pnn (pinin, desmosome associated protein)
- pnrc2 (proline-rich nuclear receptor coactivator 2)
- pou5f3 (POU domain, class 5, transcription factor 3)
- prim1 (DNA primase subunit 1)
- prmt6 (protein arginine methyltransferase 6)
- rac1a (Rac family small GTPase 1a)
- rarab (retinoic acid receptor, alpha b)
- rbmx (RNA binding motif protein X-linked)
- ror2 (receptor tyrosine kinase-like orphan receptor 2)
- ruvbl1 (RuvB-like AAA ATPase 1)
- ruvbl2 (RuvB-like AAA ATPase 2)
- ryk (receptor like tyrosine kinase)
- sae1 (SUMO1 activating enzyme subunit 1)
- sall4 (spalt-like transcription factor 4)
- selenoh (selenoprotein H)
- sfrp1a (secreted frizzled-related protein 1a)
- slc43a1a (solute carrier family 43 member 1a)
- smad5 (SMAD family member 5)
- smarca4a (SWI/SNF related BAF chromatin remodeling complex subunit ATPase 4a)
- smo (smoothened, frizzled class receptor)
- snai1a (snail family zinc finger 1a)
- snu13b (SNU13 homolog, small nuclear ribonucleoprotein b (U4/U6.U5))
- snw1 (SNW domain containing 1)
- sox11a (SRY-box transcription factor 11a)
- sox11b (SRY-box transcription factor 11b)
- sox3 (SRY-box transcription factor 3)
- sox32 (SRY-box transcription factor 32)
- sp1 (sp1 transcription factor)
- ssrp1a (structure specific recognition protein 1a)
- stm (starmaker)
- tbx16 (T-box transcription factor 16)
- tbxta (T-box transcription factor Ta)
- tdgf1 (teratocarcinoma-derived growth factor 1)
- tp53 (tumor protein p53)
- ttk (ttk protein kinase)
- uhrf1 (ubiquitin-like with PHD and ring finger domains 1)
- vgll4l (vestigial like 4 like)
- vox (ventral homeobox)
- vrtn (vertebrae development associated)
- wdr43 (WD repeat domain 43)
- wnt11 (wingless-type MMTV integration site family, member 11)
